Gene list: PMC3893993 F3
Species: Homo sapiens
Database: Enrichr library PFOCR Pathways 2023
Study: PMC3893993
Set type: genes read from a pathway figure of a published paper
Resource: https://pfocr.wikipathways.org/

Genes (10):
GAB2 SOS1 KRAS GRB2 SPRED1 RAF1 BRAF SHOC2 PTPN11 NRAS
